Relations of Homo sapiens SARAF in curated interaction databases, through Pathway Commons

SARAF interacts with A2ML1 (BioGRID) [PMID 33961781]; ABCA2 (BioGRID) [PMID 33961781]; ABCD4 (IntAct/HPRD) [PMID 16169070]; ABHD5 (IntAct/BioGRID) [PMID 28514442, 33961781]; ACAA2 (BioGRID) [PMID 33961781]; ACP3 (BioGRID) [PMID 33961781]; ACP7 (BioGRID) [PMID 33961781]; ADGRG5 (BioGRID) [PMID 33961781]; AGA (BioGRID) [PMID 33961781]; ALB (BioGRID) [PMID 33961781]; ALDH1A1 (BioGRID) [PMID 33961781]; ALOX12B (BioGRID) [PMID 33961781]; ALOX15 (BioGRID) [PMID 33961781]; AMFR (BioGRID) [PMID 18502753]; ANKRD22 (BioGRID) [PMID 33961781]; ANXA8 (BioGRID) [PMID 33961781]; APCS (BioGRID) [PMID 33961781]; APOA1 (BioGRID) [PMID 33961781]; APOD (BioGRID) [PMID 33961781]; ARG1 (BioGRID) [PMID 33961781]; ARHGAP1 (BioGRID) [PMID 33961781]; ARHGDIB (BioGRID) [PMID 33961781]; ARL6IP5 (BioGRID) [PMID 33961781]; ARL8B (BioGRID) [PMID 33961781]; ATG9A (BioGRID) [PMID 33961781].
SARAF interacts with ATP12A (BioGRID) [PMID 33961781]; AZGP1 (BioGRID) [PMID 33961781]; C3 (BioGRID) [PMID 33961781]; C4A (BioGRID) [PMID 33961781]; CALML3 (BioGRID) [PMID 33961781]; CALML5 (BioGRID) [PMID 33961781]; CAPNS2 (BioGRID) [PMID 33961781]; CASP14 (BioGRID) [PMID 33961781]; CBR1 (BioGRID) [PMID 33961781]; CBR3 (BioGRID) [PMID 33961781]; CDH5 (IntAct/BioGRID) [PMID 28514442, 33961781]; CFB (BioGRID) [PMID 33961781]; CFH (BioGRID) [PMID 33961781]; CFTR (BioGRID) [PMID 17110338]; CHMP4B (IntAct/BioGRID) [PMID 26496610]; CHRNB1 (BioGRID) [PMID 33961781]; CHRNB2 (BioGRID) [PMID 33961781]; CKAP4 (BioGRID) [PMID 33961781]; CLIC3 (BioGRID) [PMID 33961781]; CP (BioGRID) [PMID 33961781]; CPA4 (BioGRID) [PMID 33961781]; CRYBG1 (BioGRID) [PMID 33961781]; CTSH (BioGRID) [PMID 33961781]; CTSV (BioGRID) [PMID 33961781]; CYB5R2 (BioGRID) [PMID 33961781].
SARAF interacts with DCST1 (BioGRID) [PMID 33961781]; DERL2 (BioGRID) [PMID 23867461]; DSG3 (BioGRID) [PMID 33961781]; ECM1 (BioGRID) [PMID 33961781]; EHD1 (BioGRID) [PMID 33961781]; ENDOU (BioGRID) [PMID 33961781]; EPPK1 (BioGRID) [PMID 33961781]; EVPL (BioGRID) [PMID 33961781]; FAF2 (IntAct/BioGRID) [PMID 26186194, 28514442, 33961781]; FAS (BioGRID) [PMID 34917906]; FGA (BioGRID) [PMID 33961781]; FGB (BioGRID) [PMID 33961781]; FGG (BioGRID) [PMID 33961781]; FLG (BioGRID) [PMID 33961781]; GC (BioGRID) [PMID 33961781]; GDPD3 (BioGRID) [PMID 33961781]; GLUL (BioGRID) [PMID 33961781]; GM2A (BioGRID) [PMID 33961781]; GOLT1B (IntAct/BioGRID) [PMID 26496610]; GSDMA (BioGRID) [PMID 33961781]; H3-7 (BioGRID) [PMID 33961781]; H6PD (BioGRID) [PMID 33961781]; HAL (BioGRID) [PMID 33961781]; HEPHL1 (BioGRID) [PMID 33961781]; HLA-DPB1 (BioGRID) [PMID 33961781].
SARAF interacts with HLA-DQB1 (BioGRID) [PMID 33961781]; HLA-DRA (BioGRID) [PMID 33961781]; HLA-DRB1 (BioGRID) [PMID 33961781]; HLA-DRB3 (BioGRID) [PMID 33961781]; HMGCS1 (BioGRID) [PMID 33961781]; HMOX1 (BioGRID) [PMID 33961781]; HP (BioGRID) [PMID 33961781]; HPX (BioGRID) [PMID 33961781]; HRG (BioGRID) [PMID 33961781]; HTR4 (IntAct/BioGRID) [PMID 28298427]; IDH2 (BioGRID) [PMID 33961781]; IFIT5 (IntAct/HPRD) [PMID 16169070]; IL1RN (BioGRID) [PMID 33961781]; IL36G (BioGRID) [PMID 33961781]; IL36RN (BioGRID) [PMID 33961781]; IL9R (IntAct/BioGRID) [PMID 26186194, 28514442]; IMPA2 (BioGRID) [PMID 33961781]; ITCH (IntAct/BioGRID) [PMID 28514442, 33961781]; ITIH2 (BioGRID) [PMID 33961781]; IVL (BioGRID) [PMID 33961781]; KCNA2 (BioGRID) [PMID 33961781]; KCNA5 (IntAct/BioGRID) [PMID 28514442, 33961781]; KLK10 (BioGRID) [PMID 33961781]; KLK6 (BioGRID) [PMID 33961781]; KPRP (BioGRID) [PMID 33961781].
SARAF interacts with LCN2 (BioGRID) [PMID 33961781]; LCP1 (BioGRID) [PMID 33961781]; LGALS7 (BioGRID) [PMID 33961781]; LGALS7B (BioGRID) [PMID 33961781]; LLCFC1 (BioGRID) [PMID 33961781]; LMBR1L (BioGRID) [PMID 31073040]; LRP3 (BioGRID) [PMID 33961781]; LTF (BioGRID) [PMID 33961781]; MACROH2A1 (BioGRID) [PMID 33961781]; MARCHF4 (BioGRID) [PMID 33961781]; MBTPS2 (IntAct/BioGRID) [PMID 26186194, 28514442]; MMP12 (BioGRID) [PMID 33961781]; MNDA (BioGRID) [PMID 33961781]; MOV10 (BioGRID) [PMID 22658674]; MSMO1 (BioGRID) [PMID 33961781]; NAGK (BioGRID) [PMID 33961781]; NCCRP1 (BioGRID) [PMID 33961781]; NDRG2 (BioGRID) [PMID 33961781]; NFKB1 (IntAct) [PMID 20195357]; NIBAN2 (BioGRID) [PMID 33961781]; NRSN1 (BioGRID) [PMID 33961781]; NT5C3A (BioGRID) [PMID 33961781]; NXF1 (BioGRID) [PMID 22658674]; OR10H1 (BioGRID) [PMID 33961781]; OR10H2 (BioGRID) [PMID 33961781].
SARAF interacts with OR10S1 (BioGRID) [PMID 33961781]; OR13J1 (BioGRID) [PMID 33961781]; OR4N2 (BioGRID) [PMID 33961781]; ORAI1 (IntAct) [PMID 22464749]; ORM1 (BioGRID) [PMID 33961781]; OS9 (BioGRID) [PMID 18502753]; PAPSS2 (BioGRID) [PMID 33961781]; PCYOX1 (BioGRID) [PMID 33961781]; PDCD6 (BioGRID) [PMID 32878247]; PDE2A (BioGRID) [PMID 33087821]; PDE3A (BioGRID) [PMID 33961781]; PLA2G4D (BioGRID) [PMID 33961781]; PLA2G4E (BioGRID) [PMID 33961781]; PLBD1 (BioGRID) [PMID 33961781]; PLEK (BioGRID) [PMID 33961781]; PLG (BioGRID) [PMID 33961781]; PMVK (BioGRID) [PMID 33961781]; POF1B (BioGRID) [PMID 33961781]; PPL (BioGRID) [PMID 33961781]; PPP2R5A (BioGRID) [PMID 33961781]; PPP2R5B (BioGRID) [PMID 33961781]; PPP2R5D (BioGRID) [PMID 33961781]; PSMD10 (BioGRID) [PMID 33961781]; PTCHD3 (BioGRID) [PMID 33961781]; PTPRE (BioGRID) [PMID 33961781].
SARAF interacts with RAB5A (BioGRID) [PMID 33961781]; RAB5B (BioGRID) [PMID 33961781]; RIBC2 (IntAct/HPRD) [PMID 16169070]; RIGI (BioGRID) [PMID 32513696]; RNASE7 (BioGRID) [PMID 33961781]; RNF4 (BioGRID) [PMID 29180619]; RXFP1 (BioGRID) [PMID 33961781]; S100A7 (BioGRID) [PMID 33961781]; S100A7A (BioGRID) [PMID 33961781]; S100A8 (BioGRID) [PMID 33961781]; S100A9 (BioGRID) [PMID 33961781]; SAT1 (IntAct/BioGRID/HPRD) [PMID 16169070]; SCAP (BioGRID) [PMID 33961781]; SCN4A (BioGRID) [PMID 33961781]; SDR16C5 (BioGRID) [PMID 33961781]; SDR9C7 (BioGRID) [PMID 33961781]; SEL1L (BioGRID) [PMID 18502753]; SERPINA1 (BioGRID) [PMID 33961781]; SERPINA12 (BioGRID) [PMID 33961781]; SERPINA3 (BioGRID) [PMID 33961781]; SERPINA9 (BioGRID) [PMID 33961781]; SERPINB13 (BioGRID) [PMID 33961781]; SERPINB2 (BioGRID) [PMID 33961781]; SERPINB3 (BioGRID) [PMID 33961781]; SERPINB4 (BioGRID) [PMID 33961781].
SARAF interacts with SERPINB7 (BioGRID) [PMID 33961781]; SERPINB8 (BioGRID) [PMID 33961781]; SIDT2 (BioGRID) [PMID 33961781]; SLC13A2 (IntAct/BioGRID) [PMID 28514442]; SLC16A11 (IntAct) [PMID 28666119]; SLC17A2 (IntAct/BioGRID) [PMID 28514442, 33961781]; SLC17A8 (BioGRID) [PMID 33961781]; SLC22A15 (BioGRID) [PMID 33961781]; SLC28A2 (BioGRID) [PMID 33961781]; SNX15 (IntAct/HPRD) [PMID 16169070]; STAT3 (BioGRID) [PMID 33961781]; STIM1 (IntAct) [PMID 22464749, 30481768]; STOM (BioGRID) [PMID 33961781]; SYNE4 (IntAct/BioGRID) [PMID 26186194, 28514442, 33961781]; SYVN1 (BioGRID) [PMID 18502753]; TCIRG1 (BioGRID) [PMID 33961781]; TEX28 (IntAct/BioGRID) [PMID 28514442, 33961781]; TEX28P1 (IntAct/BioGRID) [PMID 28514442, 33961781]; TEX28P2 (IntAct/BioGRID) [PMID 28514442, 33961781]; TF (BioGRID) [PMID 33961781]; TGM1 (BioGRID) [PMID 33961781]; TGM3 (BioGRID) [PMID 33961781]; TGOLN2 (BioGRID) [PMID 35696571]; TMEM30A (IntAct/BioGRID) [PMID 26186194, 28514442, 33961781]; TMEM63A (IntAct/BioGRID) [PMID 28514442, 33961781].
SARAF interacts with TMEM63B (IntAct/BioGRID) [PMID 26496610]; TMEM63C (BioGRID) [PMID 33961781]; TRIM29 (BioGRID) [PMID 33961781]; TYMP (BioGRID) [PMID 33961781]; VIM (BioGRID) [PMID 33961781]; WWP1 (IntAct/BioGRID) [PMID 28514442, 32878247, 33961781].